developmental and epileptic encephalopathy, 84
Homo sapiens, GenCC gene-disease validity submissions

Identifier: MONDO:0032918

Genes (1):
- UGDH (UDP-glucose 6-dehydrogenase): strong (autosomal recessive, Ambry Genetics); strong (autosomal recessive, Labcorp Genetics (formerly Invitae)) PMID:32001716; strong (autosomal recessive, PanelApp Australia) PMID:32001716
